Organism: Homo sapiens
Source: ChEA3 tissue library, retina
Content: genes co-expressed with the factor in samples of this tissue

Co-expressed genes (300):
NR2E1, RNF146, FAM110B, MAB21L1, DCLK2, CTNND2, ZNF662, PLCH1, STON1, EPM2AIP1, CELF2, ZNF502, KMT5B, PTPRD, RNF144A, DTX4, ZBED5, KLHL7, NCAM1, CASTOR3P, SOX2, FRMD4B, SORCS1, ZKSCAN7, ZNF10,
ZNF248, GRIA2, STOX2, CBLB, ZNF608, RCBTB2, KIDINS220, NWD2, GTF2IRD2B, ZSWIM5, CUX2, LAMTOR3, TMTC4, ZSCAN26, TMTC2, ZNF84, TRIB2, ZNF354C, AF186192.5, ZFP3, RALGPS1, SRGAP3, ATXN7L3B, THSD7A, PTPRO,
ZNF454, GPM6A, ZNF22, SLC25A27, TSPYL4, MTERF2, ZNF189, C2CD5, KDM3B, DCLK1, SSBP2, ZNF512, ZNF596, INPP5F, LRRN3, MAPK8, CSTF2T, RNF38, RBM4B, ZNF862, TOP2B, ZFP62, BHLHE22, SENP7, ADHFE1,
CXXC4, ADGRL2, SALL2, PLPPR1, PAX6, CASD1, PTPRZ1, SYT11, DNALI1, ZHX2, CRBN, MEIS1, ARHGEF26, RIMS3, JAKMIP2, CSRNP3, COA5, LZTFL1, ULK2, LRRTM2, LINGO2, MVB12B, C11orf87, HEYL, SORCS2,
DACH1, EFS, NRCAM, MOB3B, SULT1C4, MTSS1, TSTD2, ZFP2, ASTN1, SEMA6A, AIF1L, ZNF117, GTF2IP1, TMEM178A, CEP68, ELMOD2, CADM3, ARHGAP21, RBM5, PURG, LANCL2, ZNF385D, MARCHF8, TNKS, GRIA4,
B3GALNT1, FGF9, MAPK10, TRIM24, HMGN3, GTF2I, CLK1, AASDH, NSG2, CYP2C8, DENND11, GSTA4, MSANTD4, KLF12, FZD5, PTCH1, ADGRA1, KIF5C, BCL9, ZNF641, GTF2IP4, FBXW7, MYB, TOX, PHF10,
NELL2, ARHGEF7, MAP6, NRG3, SUPT7L, SAMTOR, TIA1, EPC2, CLASP2, BEND5, MAGI1, CNR1, PSD2, NEUROG2, MSI1, YTHDC1, ADGRL3, AC009963.3, CRIP3, RNF130, PKIA, PCDHB15, ERV3-1, SLC35E2B, NAALAD2,
CACNA2D2, C3orf70, P2RY1, ANKRD46, ZNF322, RASSF4, ZBTB5, PAIP2, SNRPGP10, UBE2E3, KIAA0408, ASCL1, MTERF4, ZNF804A, PDIK1L, PHC1, KLHL9, EPM2A, ZNF671, GRIA1, LSM11, MCF2L, SF3B1, PABIR1, LGR4,
CGGBP1, ZNF606, NES, GRM3, TOX3, PCYT1B, SCN2A, MTURN, CTD-2195M15.1, MEGF10, PCDH8, VASH2, ZNF300, RABL2A, PRDM13, TLE4, SOX4, MEX3A, PPM1L, ZNF3, IGSF9, CRACD, CYP4F25P, PTPRG, WDR48,
WDR19, CXCR4, EML1, HECTD2, GAS1, FAM13C, TRIM67, SLC4A8, OGA, CD200, ZDHHC17, CREBZF, POGZ, ATL1, ZNF572, MAEL, RFX3, REPS1, ZBTB10, AUTS2, TRIM71, VSTM2B, MARCKSL1, TRIM52, PAN3,
DMTF1, RP5-981L23.2, MAGOH2P, AGO4, RP3-403A15.5, PAK5, ZNF436, ADGRB3, PKMP3, RGS8, TFAP2B, TTC14, ZNF704, CREB1, ZNF32, PNISR, PPIEL, ILDR2, CEP41, KIT, CRB1, FYN, GRIP1, TFDP2, KIAA0232,
FAM229B, FAM168A, COX20, COMMD3, FAM184A, PCMTD1, NBEA, ZNF879, NR2C1, FNBP1L, PLEKHA7, NYNRIN, ZNF140, SPIN1, B3GALT1, USP47, DOP1A, SESTD1, RSBN1, REEP1, ING4, ENKUR, KIF21B, ZMAT1, CYP7B1

Transcription factor: SATB1 (SATB homeobox 1)
